Factor: ZNF407 (zinc finger protein 407)
Organism: Homo sapiens
Source: GTRD 20.06
Method: at least one ChIP-seq meta-cluster of the factor in the promoter, -1000 to +100 bp from the transcription start site

Bound genes (2158):
A2MP1, AAAS, AAR2, AARSD1, ABALON, ABCA7, ABCB9, ABHD11, ABHD13, ABHD16A, AC004156.1, AC004771.4, AC004803.1, AC004895.1, AC005256.1, AC005332.4, AC005606.2, AC005696.1, AC005759.1, AC005785.1, AC006026.3, AC007686.3, AC008443.3, AC008443.4, AC008572.1,
AC008735.2, AC008738.1, AC008764.6, AC009133.4, AC010319.3, AC010327.5, AC010336.1, AC010336.2, AC011352.1, AC011481.1, AC015911.9, AC022146.2, AC025262.1, AC025287.2, AC026470.2, AC026471.1, AC027279.2, AC034102.3, AC051619.8, AC068831.6, AC069213.1, AC073896.4, AC079305.3, AC080013.5, AC090527.3,
AC092119.2, AC092468.1, AC104662.2, AC106744.1, AC131235.3, AC132872.1, AC133919.2, AC134682.1, AC136431.1, ACAD10, ACAD8, ACADSB, ACD, ACOX1, ACOX3, ACOXL, ACTMAP, ACTN2, ADAMTS6, ADAT2, ADGRE3, ADGRG1, ADO, ADRA1A, AEBP2,
AF129408.1, AFF4, AFF4-DT, AGBL5, AGBL5-AS1, AGGF1, AGPAT1, AGTRAP, AHCYL1, AHDC1, AIDA, AK2, AKAP11, AKAP3, AKAP8L, AL022157.1, AL031600.2, AL033504.1, AL034428.1, AL035427.1, AL049796.1, AL133551.1, AL137856.1, AL359397.1, AL359711.2,
AL359878.1, AL391069.3, AL451085.1, AL512604.3, AL589739.1, AL627171.1, AL662844.4, AL691403.2, AL731577.2, ALDH1A2, ALDH6A1, ALDOA, ALG1, ALG14, ALG9, ALKBH2, ALKBH6, ALS2, AMOT, ANAPC13, ANG, ANKHD1, ANKHD1-EIF4EBP3, ANKIB1, ANKMY2,
ANKRD11-DT, ANKRD13A, ANKRD17, ANKRD34A, ANKRD36, ANKZF1, ANO1, ANO10, ANO6, AOC4P, AP000936.1, AP001412.1, AP001432.1, AP002478.2, AP003900.1, AP005273.1, AP005329.3, AP1S1, AP2A1, AP3B1, AP4B1, AP4E1, AP4S1, AP5M1, AP5S1,
APEX1, APH1A, APIP, APOBEC3D, APOBEC3F, APOBEC3G, APOO, APOOL, ARF4, ARF6, ARFGAP2, ARFGEF1, ARFGEF1-DT, ARFGEF2, ARHGAP11A, ARHGAP11B-DT, ARHGAP29, ARHGAP6, ARHGEF12, ARHGEF26, ARID1B, ARID3C, ARID5A, ARL16, ARL3,
ARL5A, ARL5B, ARL6IP6, ARMC1, ARMC5, ARMC6, ARMCX6, ARPC1A, ARPC1B, ARPC4, ARPC4-TTLL3, ARPC5, ARV1, ASAH1, ASAH2B, ASB7, ASXL1, ATAD3A, ATAD3B, ATAD5, ATF1, ATF2, ATF4, ATF5, ATF6,
ATF6-DT, ATG3, ATG4A, ATG4B, ATG4C, ATG9A, ATP13A4, ATP1A1-AS1, ATP5PF, ATP5PO, ATP6V0B, ATP6V1C1, ATP6V1F, ATP6V1G1, ATP6V1H, ATP8A1, ATP8B1-AS1, ATPAF2, ATPSCKMT, ATR, ATRN, B4GALT3, B4GALT4, B4GAT1, B4GAT1-DT,
B9D1, BABAM1, BAG6, BANP, BARD1, BAX, BAZ1B, BBIP1, BBS1, BBS5, BCAR3, BCCIP, BCL2L13, BCL6, BCR, BDNF-AS, BIN1, BLMH, BLOC1S1, BLOC1S6, BMERB1, BMF, BMS1P4, BMS1P4-AGAP5, BNIP1,
BOD1L1, BORCS7, BRAP, BRD10, BRD7, BRIP1, BRIX1, BROX, BRPF1, BSDC1, BSG, BTD, BTN2A2, BUD13, BUD13-DT, BYSL, BZW2, C12orf57, C17orf58, C17orf75, C19orf38, C19orf47, C1orf174, C1orf220, C1orf53,
C20orf96, C2CD2, C2CD3, C2orf42, C5orf52, C9orf43, C9orf72, CA13, CABIN1, CALCOCO1, CALR, CAPG, CAPN10, CAPN10-DT, CAPRIN1, CAPS2, CARD8, CARF, CASP9, CCAR1, CCDC107, CCDC13, CCDC142, CCDC150, CCDC159,
CCDC18, CCDC24, CCDC33, CCDC47, CCDC74A, CCN1, CCND3, CCNT1, CCNT2, CCT3, CCT5, CCT6A, CD164, CD70, CDC123, CDC14A, CDC20, CDC20-DT, CDC25C, CDC42SE1, CDC50A, CDC6, CDCA3, CDIPT, CDIPTOSP,
CDK12, CDK20, CDK4, CDK5RAP2, CDK5RAP3, CDK7, CDKAL1, CDKL1, CDKL3, CDKN1B, CDS2, CENPA, CENPE, CENPL, CENPS, CENPS-CORT, CENPT, CENPU, CEP152, CEP162, CEP170, CEP295, CEP43, CEP63, CEP95,
CERS4, CES2, CFAP418, CFAP46, CFAP52, CFAP65, CFAP69, CGGBP1, CGRRF1, CHAF1A, CHCHD3, CHCHD4, CHCHD5, CHCT1, CHD1, CHD9NB, CHEK1, CHERP, CHIC1, CHM, CHMP3, CHMP4A, CHMP6, CHMP7, CHST10,
CHSY1, CHURC1, CHURC1-FNTB, CIAO2A, CIAO2B, CIPC, CISD1, CKS1B, CLASP1, CLCN6, CLCN7, CLDN12, CLEC2B, CLN3, CLPP, CLPTM1, CLPX, CLUH, CMC2, CMTR2, CNEP1R1, CNOT9, CNPPD1, CNPY2, CNTD1,
CNTNAP2, CNTRL, COA3, COA5, COA6, COA6-AS1, COASY, COG7, COIL, COL16A1, COMMD1, COMMD10, COMMD4, COMMD9, COPA, COPB1, COPS4, COPS6, COPS7A, COQ10B, COQ4, COQ5, COX11, COX20, COX5A,
COX6A1, COX6C, CPEB4, CPS1, CRAMP1, CREBL2, CRIPT, CROCCP2, CRYZ, CRYZL1, CSDE1, CSTB, CTCFL, CTDSP1, CTDSPL2, CTSB, CUEDC2, CUL2, CUL5, CUL9, CWF19L1, CWF19L2, CXCL2, CXorf58, CXXC1,
CYB5B, CYB5D1, CYRIB, DAD1, DANT2, DARS1, DARS1-AS1, DARS2, DAXX, DBF4B, DBT, DCAF12, DCAF13, DCLRE1A, DCLRE1B, DCTN4, DCUN1D3, DDHD1, DDOST, DDX23, DDX28, DDX3X, DDX41, DDX42, DDX5,
DDX54, DDX60L, DEDD, DEGS1, DELE1, DENND6A, DENND6A-DT, DEPDC1, DEPDC4, DERL2, DGAT1, DHFR, DHPS, DHX16, DHX29, DHX32, DHX33, DHX40, DIDO1, DIPK2A, DIS3L2, DLAT, DMTN, DMXL1, DMXL2,
DNAAF10, DNAAF11, DNAAF19, DNAH2, DNAJA4, DNAJB13, DNAJC1, DNAJC16, DNAJC18, DNAJC19, DNAJC27, DNAJC27-AS1, DNMBP, DOCK4, DOHH, DOLK, DPP3, DPP9, DRC3, DTL, DTYMK, DUS2, DUS3L, DUSP1, DUSP12,
DUSP18, DVL2, DYNC1I2, DYNC2H1, DYNLRB2, DYRK2, DYRK4, E2F6, EARS2, EBF2, EBLN3P, EDC3, EED, EEF1A1P23, EEF1AKMT3, EEF1B2, EEF2, EFHB, EFNA3, EFTUD2, EGFL7, EHD1, EI24, EIF1B, EIF2A,
EIF2B4, EIF2B5, EIF3B, EIF3M, EIF4B, EIF4ENIF1, EIF4G1, EIF4H, EIF6, EIPR1, ELAVL1, ELF1, ELK4, ELMOD3, ELP2, ELP3, ELP6, EMC2, EME1, EMX1, ENO4, ENPP3, ENSG00000111780, ENSG00000115239, ENSG00000120709,
ENSG00000144785, ENSG00000151611, ENSG00000163156, ENSG00000165121, ENSG00000167774, ENSG00000167807, ENSG00000176882, ENSG00000182912, ENSG00000184068, ENSG00000186184, ENSG00000186301, ENSG00000187172, ENSG00000187534, ENSG00000198948, ENSG00000203441, ENSG00000213561, ENSG00000214106, ENSG00000214826, ENSG00000215067, ENSG00000215790, ENSG00000224043, ENSG00000224157, ENSG00000224301, ENSG00000224358, ENSG00000224647,
ENSG00000224666, ENSG00000225302, ENSG00000226200, ENSG00000227864, ENSG00000227953, ENSG00000228265, ENSG00000230091, ENSG00000230185, ENSG00000230337, ENSG00000230530, ENSG00000230832, ENSG00000231154, ENSG00000231304, ENSG00000232098, ENSG00000232104, ENSG00000232332, ENSG00000233672, ENSG00000233797, ENSG00000233825, ENSG00000234426, ENSG00000235214, ENSG00000236519, ENSG00000236643, ENSG00000237438, ENSG00000237945,
ENSG00000244036, ENSG00000244879, ENSG00000245281, ENSG00000245768, ENSG00000248101, ENSG00000249345, ENSG00000249494, ENSG00000249572, ENSG00000250129, ENSG00000250222, ENSG00000250938, ENSG00000251298, ENSG00000251569, ENSG00000253552, ENSG00000253570, ENSG00000254483, ENSG00000254635, ENSG00000254692, ENSG00000254929, ENSG00000255239, ENSG00000255339, ENSG00000255517, ENSG00000255992, ENSG00000256028, ENSG00000256164,
ENSG00000256206, ENSG00000256377, ENSG00000256825, ENSG00000256861, ENSG00000256950, ENSG00000256966, ENSG00000257921, ENSG00000258186, ENSG00000258311, ENSG00000258465, ENSG00000258790, ENSG00000259060, ENSG00000259080, ENSG00000259164, ENSG00000259171, ENSG00000259595, ENSG00000259867, ENSG00000260093, ENSG00000260170, ENSG00000260519, ENSG00000260572, ENSG00000260657, ENSG00000260729, ENSG00000261002, ENSG00000261067,
ENSG00000261459, ENSG00000261514, ENSG00000261832, ENSG00000262728, ENSG00000263063, ENSG00000263809, ENSG00000264187, ENSG00000265257, ENSG00000267140, ENSG00000267148, ENSG00000267228, ENSG00000267261, ENSG00000267418, ENSG00000267618, ENSG00000267751, ENSG00000267858, ENSG00000268061, ENSG00000268858, ENSG00000269307, ENSG00000269590, ENSG00000270177, ENSG00000270316, ENSG00000270332, ENSG00000271002, ENSG00000271040,
ENSG00000271538, ENSG00000271991, ENSG00000272146, ENSG00000272192, ENSG00000272269, ENSG00000272556, ENSG00000272645, ENSG00000272677, ENSG00000272721, ENSG00000272772, ENSG00000272921, ENSG00000272980, ENSG00000273249, ENSG00000273297, ENSG00000273345, ENSG00000273654, ENSG00000273674, ENSG00000273998, ENSG00000274086, ENSG00000274259, ENSG00000274647, ENSG00000277542, ENSG00000278026, ENSG00000278592, ENSG00000279183,
ENSG00000279753, ENSG00000279865, ENSG00000280046, ENSG00000280211, ENSG00000280403, ENSG00000280426, ENSG00000280530, ENSG00000280671, ENSG00000281501, ENSG00000282508, ENSG00000282836, ENSG00000282840, ENSG00000282870, ENSG00000282995, ENSG00000283023, ENTPD3-AS1, ENTPD6, EP400, EPC1-AS1, EPCIP-AS1, EPG5, EPHA3, EPIC1, EPN1, ERC1,
ERCC5, ERI2, ERLEC1, ERLIN1, ERLIN2, ERMP1, ERP29, ESF1, ESS2, ETV1, EXO1, EXOC5, EXOC7, EXOG, EXOSC3, FADS2, FAH, FAHD1, FAHD2A, FAM111A, FAM117A, FAM135A, FAM13A, FAM161A, FAM168A,
FAM168B, FAM187A, FAM216A, FAM21EP, FAM228B, FAM47E, FAM47E-STBD1, FAM78B, FANK1, FAS, FASTKD2, FASTKD3, FASTKD5, FBXO16, FBXO22, FBXO24, FBXO31, FBXO33, FBXW11, FCHO2, FCMR, FDX2, FEM1B, FEN1, FGD6,
FGF13, FGF14-AS2, FGF14-IT1, FGGY, FITM2, FIZ1, FKBPL, FLAD1, FLCN, FLNC-AS1, FMC1, FMC1-LUC7L2, FMNL2, FMR1, FMR1-AS1, FN3KRP, FNDC3A, FNTB, FOLR1, FOXA3, FOXM1, FOXN3, FPGT, FPGT-TNNI3K, FRA10AC1,
FRG1, FRG1-DT, FRG1BP, FRG1CP, FRG1HP, FRG1JP, FRRS1, FSAF1, FTO, FUBP3, FUT1, FZD9, G3BP2, G6PC3, GABPA, GABPB1, GABPB2, GALE, GALNS, GANC, GAR1, GAR1-DT, GART, GATAD2B, GBA1,
GBA1LP, GCA, GDAP2, GDF11, GDF9, GEMIN5, GET1, GET4, GFI1B, GGCX, GID4, GID8, GIGYF2, GINS1, GIPC2, GIRGL, GIT2, GKAP1, GLA, GLCE, GLI1, GLMP, GLUD1P3, GMFB, GNB2,
GNPAT, GNRHR2, GNS, GOLGA4, GOLGA8A, GOLGA8B, GOLGB1, GORAB, GORAB-AS1, GORASP2, GPI, GPN3, GPR107, GPR3, GPS2, GRPEL1, GSDMD, GSPT1, GSPT2, GSTM4, GTF2B, GTF2F2, GTF2H1, GTF3C2, GTF3C2-AS2,
GTF3C6, GTPBP4, GTPBP6, GUSB, H2AC21, H2AC25, H2BC26, H4C1, H4C5, H4C8, H6PD, HACL1, HACL2, HAGH, HAPSTR1, HAUS4, HAX1, HCG27, HCG9, HDDC2, HDGF, HEATR1, HEIH, HEPH, HEXA,
HEXA-AS1, HGS, HIPK1, HIPK1-AS1, HIRIP3, HJV, HMG20A, HMGB3, HMGN4, HNRNPA3, HNRNPD, HNRNPF, HNRNPH2, HOOK2, HOXA11-AS, HOXB6, HOXB7, HOXC13, HPS5, HRC, hsa-mir-423, HSD11B1L, HSD17B12, HSD3B7, HSDL2,
HSP90AB1, HSPA6, HSPBAP1, HSPG2, HUS1, HYAL2, ICA1L, ICAM2, IER2, IER3IP1, IFNAR1, IFRD2, IFT140, IFT25, IFT38, IFT70B, IFT74, IGF2BP3, IGFLR1, IKZF2, IKZF5, IL13RA1, IL23A, IL4I1, IL5,
IL5RA, ILF2, ILF3, ILF3-DT, ILK, ING5, INO80B, INO80B-WBP1, INO80C, INO80E, INPP5K, INSIG2, INTS2, INTS4, INTS7, IPO9, IPO9-AS1, IRAK1BP1, IREB2, IRGQ, ISLR2, ISOC1, ITGA2, ITGA7, ITSN1,
JMJD8, KANSL3, KAT14, KAT5, KBTBD4, KCNAB1, KCNIP2-AS1, KCNJ11, KCNN3, KCTD3, KDF1, KDM4C, KDM6B, KDSR, KHDRBS1, KIAA0513, KIAA0753, KIAA1958, KIF13B, KIF16B, KIF22, KIF27, KIF3C, KIF9, KIFC1,
KLHDC1, KLHL12, KLHL18, KLHL25, KLHL28, KLHL7, KLHL8, KLK1, KLRG1, KMT2A, KMT5A, KNL1, KNOP1, KNTC1, KPNA6, KPTN, KRABD3, KRIT1, KRR1, KRT7, L3MBTL2, LAD1, LAMP1, LAMTOR1, LAMTOR2,
LAMTOR5, LAMTOR5-AS1, LANCL1, LANCL2, LARP7, LARS1, LATS2, LCMT2, LEFTY2, LENG8, LENG8-AS1, LGALS3BP, LGALS8, LHX1, LHX4, LIG4, LIMK2, LIN52, LIN7C, LINC00229, LINC00477, LINC00513, LINC00687, LINC00898, LINC00933,
LINC01234, LINC01257, LINC01431, LINC01559, LINC01623, LINC01703, LINC01960, LINC01970, LINC02026, LINC02572, LINC02583, LINC02739, LINC02901, LINS1, LIPT1, LNCMB1, LNCTAM34A, LNPK, LOC100130612, LOC100288637, LOC101927572, LOC101929408, LOC105372480, LOC107984643, LOC122526780,
LOC124901355, LOC124905716, LOC127814295, LONP2, LPCAT4, LRCH4, LRP3, LRRC14, LRRC27, LRRC37A3, LRRC46, LRRIQ1, LRRIQ3, LSM6, LSR, LTA4H, LTBP4, LTO1, LUC7L, LURAP1L-AS1, LYPLAL1, LYPLAL1-DT, LYRM1, LYSMD1, LZTS2,
MACC1, MAD2L1, MAG, MAN1A1, MANSC1, MAP1LC3B, MAP2K4P1, MAP2K7, MAP3K14, MAP3K3, MAP3K4, MAPDA, MAPK3, MAPK8IP3, MAPKBP1, MARCHF8, MARK2, MAZ, MBD5, MBD6, MBLAC2, MBTD1, MBTPS1, MCCC1, MCFD2,
MCL1, MCM8, MCMBP, MCOLN1, MCRIP2, MCRS1, MCTS1, MDH1B, MED11, MED12, MED18, MED20, MED23, MED28, MED28-DT, MED29, MESD, METAP1, METTL1, METTL26, METTL2A, METTL2B, MFF, MFF-DT, MFSD1,
MGAT4B, MGME1, MGST3, MIA3, MICOS13, MIGA2, MINPP1, MIR4258, MIR4521, MIR4530, MIR4706, MIR5091, MIR548AW, MIR548XHG, MIR6815, MIR7976, MIR933, MIRLET7IHG, MIS12, MIS18A, MIS18BP1, MISFA, MITD1, MKKS, MLLT1,
MLST8, MMAB, MMADHC, MMS19, MNT, MORC2, MORF4L2, MPG, MPV17, MPV17L2, MROH8, MRPL10, MRPL13, MRPL17, MRPL19, MRPL22, MRPL27, MRPL30, MRPL35, MRPL46, MRPL47, MRPS11, MRPS18B, MRPS2, MRPS21,
MRPS27, MRPS31, MRPS33, MRPS35, MRTFA, MSH3, MSL2, MSL3, MSRA, MST1, MTBP, MTFR2, MTHFR, MTIF3, MTLN, MTMR10, MTMR4, MTPAP, MTREX, MTRR, MTX2, MVB12A, MVK, MX1, MXRA8,
MYCBP2, MYDGF, MYG1, MYH9, MYL12A, MYNN, MYO15B, MYO1C, MYO6, NAA15, NAA16, NAA30, NAA38, NAALADL2, NACA4P, NACAD, NAGA, NAMPT, NAMPT-AS1, NAPG, NAT10, NAT9, NBAS, NCEH1, NCOA7,
NCSTN, NDUFA7, NDUFA9, NDUFAF1, NDUFAF5, NDUFB5, NDUFB8, NDUFC1, NDUFS1, NDUFS3, NDUFS4, NDUFV2, NECAB2, NECAP1, NEIL2, NELFA, NEMF, NEMP2, NEMP2-DT, NEURL4, NFATC4, NFKBIE, NFKBIZ, NFX1, NHLRC2,
NHP2, NIF3L1, NIFK-AS1, NIPAL1, NKAIN1, NLK, NME1, NME1-NME2, NME5, NOL6, NOP10, NPHP1, NPRL3, NPY1R, NR1D1, NR2C1, NR2F6, NR5A2, NRXN3, NSMCE2, NSRP1, NSUN6, NTHL1, NTMT1, NUDCD3,
NUDT13, NUDT5, NUF2, NUP155, NUP188, NUP42, NUP43, NUP50, NUP62, NUTF2, NUTM1, NXT2, OAZ2, OBI1, OCRL, ODAD3, ODF2L, ODR4, OGA, OGFOD2, OPA1, OR4N5, ORAI1, ORC4, OS9,
OSGEP, OSTM1, PA2G4, PABIR2, PABPN1, PACSIN2, PADI1, PAF1, PAIP2, PALM, PAN2, PARK7, PARP12, PASK, PAXBP1, PBK, PBLD, PBXIP1, PCBP2, PCGF3, PCM1, PCMTD2, PDCD2L, PDCL, PDE7A,
PDE8A, PDGFB, PDIK1L, PDXDC1, PDXDC2P, PDXDC2P-NPIPB14P, PEAK1, PEX11B, PEX19, PEX3, PFKFB3, PFKFB3-AS1, PFKP, PGAM5, PGBD2, PGLS, PGLS-DT, PHC1, PHF12, PHF20L1, PHF23, PHKB, PHLDB1, PI4KB, PIAS2,
PIAS4, PICALM, PICK1, PIERCE1, PIGB, PIGBOS1, PIGU, PIP4K2C, PIP4P1, PIP5K1A, PIPOX, PISD, PITPNA-AS1, PJVK, PKIG, PKM, PKNOX1, PLAA, PLBD2, PLCD1, PLCG1, PLCH1, PLD3, PLEKHB2, PLEKHG3,
PLEKHG5, PLEKHJ1, PLK4, PLK5, PLOD3, PLXDC1, PMEL, PMVK, PNISR, PNO1, PNPT1, POC5, POGLUT3, POLB, POLD3, POLE3, POLG, POLG-DT, POLR1C, POLR2D, POLR2I, POLR2J, POLR2L, POLR3A, POLR3E,
POLR3G, POLR3GL, POLRMT, POP7, PPCS, PPEF1, PPIL3, PPM1L, PPME1, PPOX, PPP1R10, PPP1R15A, PPP1R15B, PPP1R2, PPP1R35, PPP1R7, PPP2CA, PPP2R3C, PPP4R3B, PPP4R3B-DT, PPP6C, PPP6R1, PPP6R3, PPRC1, PPT1,
PRAC2, PRCC, PRKACA, PRKAR1A, PRKCI, PRKCSH, PRKRA, PRMT7, PRORP, PRPF3, PRPF31, PRPF40A, PRPF40B, PRR11, PRR15, PRSS22, PSMA1, PSMA4, PSMA5, PSMB5, PSMC1, PSMC3IP, PSMD10, PSMD14, PSMD14-DT,
PSMD9, PSME3IP1, PSMG1, PSPH, PSRC1, PTBP1, PTCD2, PTCH1, PTMA, PTPN13, PTPRE, PTPRF, PTPRK, PTTG1IP, PUM3, PUS1, PWWP2A, PYROXD1, QSOX1, QTRT1, RAB11A, RAB21, RAB27A, RAB3A, RAB3D,
RAB3GAP2, RAB5A, RAB5B, RAB5C, RAB5IF, RAB8A, RABL6, RACGAP1, RAD1, RAD50, RAD51, RAD51C, RAD51D, RAD52, RAD9A, RAD9B, RADX, RAET1K, RAI14, RALY, RAMACL, RANBP9, RANGAP1, RAP2A, RAPGEFL1,
RASA1, RBBP4, RBIS, RBL2, RBM10, RBM15, RBM15-AS1, RBM33-DT, RBM43, RBPJ, RC3H2, RCE1, RCHY1, RCOR1, RCOR2, RELB, REPIN1, RETREG2, RETSAT, REXO5, RFC3, RFK, RFX3, RGL1, RGL2,
RGS5, RHBDD1, RHNO1, RHOBTB1, RHOT1, RIMOC1, RITA1, RLIM, RN7SL346P, RN7SL693P, RN7SL736P, RNASE11, RNASE4, RNASEK, RNASEK-C17orf49, RNF113A, RNF114, RNF121, RNF123, RNF126, RNF146, RNF220, RNF5, RNF8, RNU4-86P,
RNU5E-4P, RNU6-1301P, RNU6-92P, RNVU1-26, RO60, ROCK1, RPA2, RPAP1, RPE, RPGR, RPGRIP1L, RPL21P122, RPL24, RPL26, RPL26L1, RPL26L1-AS1, RPL3, RPL32, RPL34, RPL34-DT, RPL36, RPL38, RPL5, RPL6, RPL7L1,
RPL7L1P8, RPRD2, RPS12, RPS16, RPS19BP1, RPS24, RPS25, RPS26, RPS6KA1, RPS6KA5, RPS7, RPTOR, RPUSD4, RRP8, RSBN1, RSPRY1, RSRC2, RTCB, RUSF1, RUSF1-DT, RWDD2B, S100A2, SACM1L, SAE1, SAMD8,
SAMM50, SASS6, SATB2, SBNO1, SCAMP1, SCFD2, SCRIB, SCYL2, SCYL3, SDAD1, SDCCAG8, SDHAP4, SEC23A, SEC23A-AS1, SEC23IP, SEC31A, SECISBP2L, SELENOK, SELENOW, SEMA6A, SEPSECS, SEPTIN11, SEPTIN7P13, SEPTIN7P2, SEPTIN9,
SERF2, SERP1, SERPINC1, SETDB1, SF3A2, SFT2D1, SFXN2, SFXN5, SGMS1, SGO1, SH2D6, SHC1, SHLD3, SHOC2, SIAE, SIAH1, SIK3, SIN3A, SIRAL1, SIRT1, SIRT7, SKA2, SLC16A5, SLC25A32, SLC25A51,
SLC27A1, SLC2A1, SLC30A6, SLC30A6-DT, SLC33A1, SLC35A3, SLC35A5, SLC35F6, SLC36A1, SLC38A12, SLC38A2, SLC38A2-AS1, SLC38A6, SLC39A6, SLC39A8, SLC49A4, SLC4A2, SLC68A1, SLC7A6OS, SLC9A5, SLCO2B1, SLMAP, SLX4IP, SMAD2, SMAP1,
SMARCAD1, SMARCAD1-DT, SMARCAL1, SMARCC2, SMARCD2, SMC2, SMC3, SMCR8, SMG1P3, SMG5, SMG6, SMIM29, SMIM31, SMN2, SMNDC1, SNAPC2, SNHG15, SNHG17, SNHG31, SNHG33, SNHG7, SNORD101, SNORD43, SNRPA, SNRPB2,
SNRPC, SNX1, SNX17, SNX2, SNX5, SNX8, SOCS5, SON, SOX2-OT, SP2, SPA17, SPAG7, SPATA20, SPCS2, SPDL1, SPIN2B, SPNS1, SPOCD1, SPTLC3, SQSTM1, SREBF2, SREK1, SRFBP1, SRR, SRRM1,
SRRM2, SRRM5, SRRT, SRSF1, SRSF10, SS18, ST20, ST20-MTHFS, STAM2, STAU2, STC2, STK17B, STK25, STK32C, STK33, STK35, STK40, STMN1, STRA6, STRN, STRN3, STX10, STX16, STX16-NPEPL1, STX1A,
STX1B, STX4, STX5-DT, STX8, STXBP4, SUB1, SUCO, SUDS3, SUGP2, SUGT1, SUGT1-DT, SUGT1P4-STRA6LP, SUGT1P4-STRA6LP-CCDC180, SUPT16H, SUPT5H, SUPV3L1, SWT1, SYMPK, SYNCRIP, SYNGAP1, SYNGR3, SYT12, SYT7, SYVN1, TAB3,
TADA1, TADA3, TAF11, TAF6L, TAF8, TAL1, TARS1, TBCB, TBCD, TBCEL, TCHP, TCP11L1, TDG, TEKTIP1, TERF2, TEX14, TFPT, TGOLN2, THADA, THAP2, THAP4, THAP6, THAP8, THYN1, TIA1,
TIAL1, TIMM13, TIMM50, TIMM8A, TINAG, TIPE1, TJP1, TLCD3B, TLE3, TM9SF2, TMBIM1, TMBIM6, TMC5, TMC5-AS1, TMCC3, TMCO1, TMED1, TMED10, TMED2, TMED7, TMED7-TICAM2, TMEM106B, TMEM116, TMEM128, TMEM129,
TMEM168, TMEM184B, TMEM185A, TMEM205, TMEM222, TMEM231, TMEM242, TMEM248, TMEM250, TMEM254, TMEM258, TMEM259, TMEM267, TMEM30A-DT, TMEM39B, TMEM62, TMEM79, TMEM87A, TMF1, TNFAIP3, TNFRSF1A, TNFSF9, TNIP1, TNPO2, TNRC6B,
TOE1, TOGARAM1, TOM1L2, TOMM40, TOMM5, TOP3A, TP53BP2, TPD52L2, TPR, TRAF3IP2, TRAF5, TRAPPC13, TRAPPC2L, TRAPPC4, TRAPPC8, TRAPPC9, TRGV3, TRIM23, TRIM33, TRIM36, TRIM41, TRIQK, TRMT1, TRMT13, TRMT1L,
TRMT5, TRMT6, TRNT1, TRPC4AP, TRPM4, TRUB2, TSACC, TSC1, TSC2, TSEN2, TSFM, TSGA10, TSLIG1, TSNARE1, TSPAN19, TSPAN4, TSPOAP1, TSPOAP1-AS1, TSPYL2, TTC13, TTC14, TTC14-DT, TTC23L, TTC23L-AS1, TTC31,
TTC32, TTC7A, TTL, TTLL11, TUBGCP2, TULP3, TXLNG, TXNDC17, TXNRD1, TYW3, TZMP1, U2SURP, U2SURP-AS1, UBAC2, UBALD2, UBAP2L, UBE2B, UBE2G2, UBE2M, UBE2N, UBE2Q1, UBE2Q2P1, UBE3A, UBE4B, UBFD1,
UBOX5, UBQLN4, UBTD1, UBXN1, UCHL5, UCKL1, UEVLD, UFC1, UFL1, UFSP1, ULK3, ULK4, UNC50, UPF2, UQCC6, UQCRC2, UQCRQ, URI1, UROS, USE1, USP1, USP28, USP32, USP34, USP34-DT,
USP37, USP39, USP42, USP5, USP54, USP9X, USPL1, UTP14A, UTP18, UTS2B, VAC14, VAMP8, VANGL1, VGF, VIRMA, VIRMA-DT, VOPP1, VPS26A, VPS26C, VPS29, VPS33A, VPS33B, VPS33B-DT, VPS35L, VPS37C,
VPS39, VPS50, VTA1, VTI1A, VTRNA1-1, VTRNA1-3, VWA8-AS1, WAC, WASF2, WASHC2A, WASHC2C, WASHC2FP, WASHC5, WBP2NL, WDR11, WDR11-DT, WDR12, WDR3, WDR36, WDR41, WDR43, WDR5, WDR62, WDR75, WDR83,
WDR83OS, WWOX, WWP1, WWP1-AS1, XNDC1N, XPNPEP1, XRRA1, YBX1, YIF1B, YIPF3, YJU2, YWHAZ, YY1, Z94721.1, Z95114.4, ZBED4, ZBED6, ZBTB17, ZBTB7C, ZBTB9, ZC2HC1C, ZC3H11A, ZC3H12D, ZC3H18, ZC4H2,
ZCCHC24, ZCCHC7, ZDHHC1, ZDHHC21, ZDHHC6, ZDHHC7, ZEB1, ZFAND1, ZFAND2B, ZFC3H1, ZFTA, ZFYVE26, ZFYVE27, ZGRF1, ZMYND12, ZNF133, ZNF16, ZNF175, ZNF184, ZNF207, ZNF226, ZNF277, ZNF292, ZNF302, ZNF320,
ZNF322, ZNF324, ZNF333, ZNF350, ZNF384, ZNF407, ZNF407-AS1, ZNF449, ZNF451, ZNF460, ZNF473CR, ZNF511, ZNF511-PRAP1, ZNF512, ZNF514, ZNF518A, ZNF524, ZNF575, ZNF576, ZNF577, ZNF580, ZNF581, ZNF599, ZNF609, ZNF613,
ZNF638, ZNF646, ZNF649, ZNF649-AS1, ZNF654, ZNF668, ZNF672, ZNF684, ZNF691, ZNF691-DT, ZNF699, ZNF721, ZNF747, ZNF747-DT, ZNF75D, ZNF76, ZNF775, ZNF789, ZNF793, ZNF793-AS1, ZNF823, ZNF839, ZNF84, ZNF84-DT, ZNF865,
ZNF879, ZNF891, ZNHIT1, ZNHIT6, ZRSR2, ZSWIM1, ZSWIM8, ZW10
